Organism: Homo sapiens
Source: Probes & Drugs

Targets (4):
- STK17B (serine/threonine kinase 17b): biochemical pActivity 6.21
- KDR (kinase insert domain receptor): biochemical pActivity 5.82
- FLT3 (fms related receptor tyrosine kinase 3): biochemical pActivity 7.82
- AURKA (aurora kinase A): biochemical pActivity 5.9

Compound: PD 082106
